# eyelid development in camera-type eye

Organism: Homo sapiens
Source: miEAA, miRPathDB GO Biological process mature

microRNAs (5):
hsa-miR-128-3p, hsa-miR-145-5p, hsa-miR-146a-5p, hsa-miR-200a-3p, hsa-miR-214-3p
